Organism: Homo sapiens
Source: Human Protein Atlas

Genes (15):
PEX13 PEX10 PEX5 PEX12 PEX11B PEX16 PEX1 PEX2 PEX3 PEX7 PEX19 PEX14 PEX6 PHYH PEX26

Gene class: Peroxisome biogenesis disorder
